Organism: Bos taurus
Source: Gene Ontology annotations
Aspect: cellular component
Evidence codes: IBA biological aspect of ancestor; IEA electronic annotation

Genes annotated directly (1):
- RBM48 (RNA binding motif protein 48): part of, IBA

Genes annotated directly: part of, IEA (20):
- ARMC7 (armadillo repeat containing 7)
- BUD13 (BUD13 homolog)
- CDC5L (cell division cycle 5 like)
- CRIPT (CXXC repeat containing interactor of PDZ3 domain)
- CRNKL1 (crooked neck pre-mRNA splicing factor 1)
- CWC15 (CWC15 spliceosome associated protein homolog)
- DHX16 (DEAH-box helicase 16)
- EFTUD2 (elongation factor Tu GTP binding domain containing 2)
- GPKOW (G-patch domain and KOW motifs)
- PLRG1 (pleiotropic regulator 1)
- SCNM1 (sodium channel modifier 1)
- SF3B2 (splicing factor 3b subunit 2)
- SF3B3 (splicing factor 3b subunit 3)
- SF3B5 (splicing factor 3b subunit 5)
- SNIP1 (Smad nuclear interacting protein 1)
- SNRNP200 (small nuclear ribonucleoprotein U5 subunit 200)
- SNRNP40 (small nuclear ribonucleoprotein U5 subunit 40)
- SNRPB (small nuclear ribonucleoprotein polypeptides B and B1)
- SNRPD2 (small nuclear ribonucleoprotein D2 polypeptide)
- SNW1 (SNW domain containing 1)

GO term: U12-type catalytic step 2 spliceosome
A spliceosomal complex that contains the U12, U5 and U6atac snRNPs bound to a splicing intermediate in which the first catalytic cleavage of the 5' splice site has occurred. The precise subunit composition differs significantly from that of the catalytic step 1, or activated, spliceosome, and includes many proteins in addition to those found in the U12, U5 and U6atac snRNPs.
Identifier: GO:0071018
Synonyms: minor catalytic step 2 spliceosome
Parent terms: is a U12-type spliceosomal complex; is a catalytic step 2 spliceosome
